TBX6 (T-box transcription factor 6)
Homo sapiens, ChEA3 tissue library, cervix

Content: genes co-expressed with the factor in samples of this tissue

Co-expressed genes (300):
RPSAP48 HIF3A RP11-44M6.3 CRPPA AC010287.1 NANOG B3GAT2 CORIN RBFOX3 RP11-354K4.1 VRK3 SLC29A4 CTC-479C5.12 RP11-217O12.1 MAS1 CTSW CSF2RA TMEM105 SLC18A1 COMP CCDC198 ZNF660 SNRNP35 SHOX ARID3A
HEPACAM FBXO48 FRMPD1 ZNF688 FIS1 ANKS1B ZNF844 MS4A2 C16orf54 MGC2752 CEACAM8 NOS1 ZNF414 ZKSCAN3 IL12RB1 RPL21P135 RDH5 AP1M1 S1PR2 CABYR GJD2 HS3ST3B1 LIN52 EFCAB11 RPS20P22
ITPRIPL1 RP11-451G4.2 AC010886.2 STRC MKRN9P MORN3 MOGAT3 RPS3AP5 PEAK3 CCDC88B HRG PRKN PODNL1 SGSM1 BTBD9 CRB1 IBA57 TRMT9B NEK5 AC005176.1 BECN1P2 HMGN1P32 RP11-1059L18.1 RP11-499O7.4 RP11-640A1.4
RP6-14C6.3 RP11-154D6.2 ZNF747 FKBP9P1 RP11-21I4.4 RHD RIPOR2 RPL35AP18 TNFRSF13C FFAR2 SPATA17 ZNF280B RP11-38O23.4 SLC5A5 RP11-178H8.3 SCRG1 SDAD1P3 BTN3A2 AC105443.2 DPPA4 RP11-846F4.14 YWHAQP5 ZBTB3 SLC3A1 LL0YNC03-29C1.1
AICDA NEUROD1 RP11-339B9.1 SIGLEC27P BTBD7P1 RP11-15G8.1 VMAC OR8B7P RSRC1 ANKS4B RP11-160C18.5 ZSWIM1 IGLVI-63 DAW1 PTGIR CTD-2245F17.3 FAM124A TLCD2 SPMIP5 TDRD12 IL3RA AC004386.4 MED15P9 ENO1P2 RSKR
RP11-148O7.2 RP11-154D9.1 RP11-19P22.3 RP11-317O24.3 RP11-541G7.4 RP11-666A1.7 RP11-93K22.7 CTC-523E23.9 RP5-1116H23.1 PDLIM2 GPLD1 KCNJ3 CTD-2132H18.3 CACNA1D ZSCAN22 KRT42P EYA1 RP11-14C10.2 ZCWPW1 SLITRK2 DUTP4 RP11-197P3.1 AFMID SRL SAMD3
HOXA5 NAIF1 ATP8A2 MRPS17P1 RP11-580J4.1 OR10P1 TIPE1 IZUMO2 FEM1A SCYL3 ZNF570 SLC17A8 RP3-461P17.6 TRIM64C TRAPPC2B CADPS RSPH10B2 ICAM2 CTD-2579N5.4 DEFB110 OR10R3P OR4A3P OR4A45P OR5F1 PHB1P14
RP11-338N12.1 RP11-622J9.1 RP3-364H10.1 RP3-491M17.1 AARS1P1 ABC12-47043100G14.2 ABC9-43961700F1.1 ABCB10P1 ABHD17AP8 AC002127.2 AC004386.3 AC004866.1 AC005042.1 AC005176.3 AC005357.1 AC005626.3 AC006070.12 AC006133.3 AC006133.7 AC006328.1 AC006335.10 AC006335.6 AC006366.3 AC006390.4 AC006445.1
AC006499.9 AC006987.5 AC006989.2 AC007115.3 AC007274.2 AC007274.5 AC007322.1 AC007322.3 AC007322.5 AC007322.7 AC007742.3 AC007967.3 AC007967.4 AC008173.1 AC008622.1 AC008641.1 AC008746.10 AC008984.5 AC009121.1 AC009161.1 AC009237.13 LINC03052 AC009237.4 AC009237.5 AC009237.6
AC009491.1 AC009491.2 AC009494.3 AC009892.2 AC009892.5 AC009892.9 AC009947.2 AC009965.1 AC010086.5 AC010141.1 AC010141.4 AC010141.6 AC010141.8 AC010153.3 AC010518.2 AC010518.3 AC010655.1 AC010731.6 AC011233.2 AC011380.1 AC011998.2 AC012005.2 AC012075.1 AC012363.1 AC013269.5
AC013442.1 AC016694.2 AC016734.1 AC016907.2 AC016991.1 AC017019.1 AC018880.2 AC018892.8 AC018902.1 AC019185.3 AC022210.1 AC023128.2 AC023274.4 AC023274.6 AC024361.1 AC026449.1 AC037482.2 AC053503.2 AC055866.1 AC062016.1 AC063956.1 AC063956.2 AC068135.1 AC068287.1 AC069499.1
AC073130.2 AC078899.4 AC079767.3 AC083939.1 AC084121.14 AC087499.8 AC087651.1 AC087651.2 AC091069.1 AC091304.1 AC092421.1 AC092601.1 AC092628.3 AC097463.2 AC098784.1 AC103563.2 AC103563.6 AC104389.1 AC104389.2 AC104581.1 AC105009.1 AC106883.1 AC114755.2 AC126407.1 AC127391.3
